microRNA set: USPL1
Species: Homo sapiens
Database: miEAA, NPInter mature

microRNAs (2):
hsa-miR-155-3p hsa-miR-324-3p
